Relations of Homo sapiens KPNB1 in MSigDB transcription factor motif sets, through Pathway Commons

KPNB1 has its expression controlled by AHR; E2F1; EGR1; EGR2; EGR3; ETS2; GATA1; GATA2; GTF2A1; GTF2A2; HIF1A; LEF1; MAF; MAX; MAZ; MYB; MYC; PAX4; PPARA [PMID 19710929]; RB1; RREB1; RUNX1; SP1; SPZ1; SREBF1.
KPNB1 has its expression controlled by STAT3; TFDP1; VDR; ZBTB14.